Organism: Homo sapiens
Source: Enrichr library COMPARTMENTS Curated 2025
Set type: proteins located in a subcellular compartment
Resource: https://compartments.jensenlab.org/Search

Genes (16):
AFG3L2 APOO APOOL CHCHD10 CHCHD3 CHCHD6 DNAJC11 HSPA9 IMMT MICOS10 MICOS13 MTX1 MTX2 MTX3 SAMM50 SPG7

Gene set: INTEGRAL COMPONENT OF MITOCHONDRIAL INNER MEMBRANE
